Organism: Homo sapiens
Source: Harmonizome dataset GO Biological Process Annotations 2025
Set type: biological process
Association: gene-biological process associations from curated gene annotations
Measurement: association by literature curation

Genes (8):
BAIAP3, BGLAP, DTNBP1, GPER1, GPR158, MICU3, PRKN, STX1B

Set: positive regulation of neurotransmitter transport
Any process that activates or increases the frequency, rate or extent of the directed movement of a neurotransmitter into, out of or within a cell, or between cells, by means of some agent such as a transporter or pore. (Gene Ontology, GO_0051590)
Link: http://amigo.geneontology.org/amigo/term/GO:0051590
